# anchor cell(WBbt:0004522)

Organism: Caenorhabditis elegans
Source: WormEnrichr library Anatomic Associations WormBase 2018
Set type: genes associated with an anatomical structure

Genes (68):
- aff-1 (Cell fusion protein aff-1)
- cacn-1 (Splicing factor Cactin)
- cct-7 (T-complex protein 1 subunit eta)
- cdc-37 (Hsp90 chaperone protein kinase-targeting subunit;putative Hsp90 co-chaperone cdc37)
- cdc-42 (Cell division control protein 42 homolog)
- cdh-3 (Cadherin-3)
- cdk-8 (Cyclin-dependent kinase 8)
- cdt-1 (CDT1 Geminin-binding domain-containing protein)
- cgef-1 (DH domain-containing protein)
- cki-1 (Cyclin-dependent kinase inhibitor 1)
- csk-1 (Serine-threonine/tyrosine-protein kinase catalytic domain-containing protein;Tyrosine-protein kinase csk-1)
- cyd-1 (G1/S-specific cyclin-D)
- dab-1 (PID domain-containing protein)
- dmd-3 (Doublesex- and mab-3-related transcription factor dmd-3)
- dpy-22 (Mediator of RNA polymerase II transcription subunit 12)
- dre-1 (F-box domain-containing protein;F-box protein dre-1)
- ect-2 (Protein ECT2)
- egl-43 (Zinc finger protein egl-43)
- ephx-1 (SH2 domain-containing protein)
- fos-1 (Transcription factor fos-1)
- gpa-15 (Guanine nucleotide-binding protein alpha-15 subunit)
- guk-1 (guanylate kinase)
- hda-1 (Histone deacetylase 1)
- him-4 (EGF-like domain-containing protein;Ig-like domain-containing protein)
- hlh-2 (Helix-loop-helix protein hlh-2)
- ina-1 (Integrin alpha ina-1)
- let-60 (Ras protein let-60)
- let-7 (ncRNA)
- lin-26 (Transcription factor lin-26)
- lin-29 (C2H2-type domain-containing protein;Zinc finger transcription factor lin-29)
- lin-3 (EGF-like domain-containing protein;Protein lin-3)
- lin-4 (ncRNA)
- lin-44 (Abnormal cell lineage protein 44)
- lit-1 (Serine/threonine kinase NLK)
- lnkn-1 (Protein linkin)
- mab-5 (Homeobox protein mab-5)
- madd-2 (E3 ubiquitin-protein ligase TRIM9)
- mdt-28 (Coiled-coil domain-containing protein mdt-28)
- memo-1 (Protein MEMO1;Protein memo-1 homolog)
- mep-1 (MOG interacting and ectopic P-granules protein 1)
- mig-10 (Abnormal cell migration protein 10)
- mir-237 (ncRNA)
- mir-84 (ncRNA)
- mom-2 (Protein mom-2)
- nhr-25 (Nuclear hormone receptor family member nhr-25)
- nhr-67 (Nuclear hormone receptor family member nhr-67)
- pat-3 (Integrin beta pat-3)
- pitr-1 (Phosphate transporter)
- pix-1 (SH3 domain-containing protein)
- puf-9 (PUM-HD domain-containing protein)
- rbr-2 (Lysine-specific demethylase rbr-2)
- riok-1 (Serine/threonine-protein kinase RIO1)
- smf-1 (NRAMP-like transporter smf-1)
- smo-1 (Small ubiquitin-related modifier)
- src-1 (Tyrosine protein-kinase src-1)
- tag-52 (Putative protein tag-52)
- tag-77 (FYVE, RhoGEF and PH domain-containing protein tag-77)
- tat-3 (Phospholipid-transporting ATPase)
- trd-1 (Tetratricopeptide repeat-containing protein trd-1)
- unc-44 (AO66 ankyrin;Ankyrin-2;Trans-sialidase;UNC-44;ZU5 domain-containing protein)
- unc-60 (Actin-depolymerizing factor 2)
- unc-73 (CRAL-TRIO domain-containing protein;DH domain-containing protein;Rho guanine nucleotide exchange factor 26;Triple functional domain protein)
- unc-9 (Innexin;Innexin unc-9)
- vab-10 (Calponin-homology (CH) domain-containing protein;GAR domain-containing protein;Microtubule-actin cross-linking factor 1;Nesprin-1;Spectrin beta chain)
- vab-23 (C4H2-type domain-containing protein)
- vrk-1 (Serine/threonine-protein kinase VRK1)
- wsp-1 (CRIB domain-containing protein)
- zmp-1 (Matrix metalloproteinase-A)
